Organism: Homo sapiens
Source: Alliance of Genome Resources disease annotations
Evidence codes: IAGP association of genotype and phenotype

Associated genes (1):
- HCN1 (hyperpolarization activated cyclic nucleotide gated potassium channel 1): implicated, IAGP

Disease: generalized epilepsy with febrile seizures plus 10
A generalized epilepsy with febrile seizures plus that has material basis in heterozygous mutation in HCN1 on chromosome 5p12.
Identifier: DOID:0111296
Synonyms: GEFS+10; GEFS+, type 10; GEFSP10; generalised epilepsy with febrile seizures plus 10; generalised epilepsy with febrile seizures plus type 10; generalized epilepsy with febrile seizures plus, type 10
Parent terms: is a generalized epilepsy with febrile seizures plus
